Organism: Homo sapiens
Source: Rat Genome Database Pathway Ontology annotations
Evidence codes: ISO sequence orthology; TAS traceable author statement

Genes annotated directly (6):
- PHB2 (prohibitin 2): TAS PMID:21683788
- STOML2 (stomatin like 2): TAS PMID:21683788
- MFN2 (mitofusin 2): TAS PMID:21683788; TAS PMID:24442478
- MFN1 (mitofusin 1): TAS PMID:21683788; TAS PMID:24442478
- OPA1 (OPA1 mitochondrial dynamin like GTPase): TAS PMID:21683788; TAS PMID:24442478; ISO PMID:21613270
- PLD6 (phospholipase D family member 6): TAS PMID:21683788

Pathway: mitochondria fusion pathway
The events leading to fusion of mitochondria.
Identifier: PW:0001999
Parent terms: part of mitochondria dynamics pathway
